Organism: Caenorhabditis elegans
Source: WormEnrichr library GO Biological Process 2018
Set type: genes annotated to a Gene Ontology biological process

Genes (28):
ant-1.1, scpl-4, ant-1.4, dif-1, timm-17B.1, F25B4.7, F32B4.2, tomm-40, cyc-1, F45G2.8, F56B3.11, ant-1.2, atp-3, tomm-20, C47E12.2, F53A3.7, ant-1.3, K02F3.2, Y94A7B.11, R07E3.4, timm-23, tin-44, hsp-60, cox-5B, timm-17B.2,
romo-1, C34C12.8, dnj-21

Set: mitochondrial transport (GO:0006839)
